Compounds and their targets, Probes & Drugs
Organism: Homo sapiens

PD243380: HTR1A (biochemical pActivity 7.88); SLC6A4 (biochemical pActivity 8.39)
PD179739: HTR1A (biochemical pActivity 7.89); SLC6A4 (cellular pActivity 6.14); SLC6A2 (cellular pActivity 6.27)
PD133184: HTR1A (biochemical pActivity 7.89; cellular pActivity 6.03)
ICX5608879: HTR1A (biochemical pActivity 7.91); ADRA1A (biochemical pActivity 6.49)
PD187138: HTR1A (biochemical pActivity 7.96)
PD092824: HTR1A (biochemical pActivity 7.97; cellular pActivity 7.45)
PD090631: HTR1A (biochemical pActivity 7.98)
PD090575: HTR1A (biochemical pActivity 8.0); HTR2A (biochemical pActivity 6.13)
Aryl piperazine derivative 14: HTR1A (biochemical pActivity 8.0); SLC6A4 (biochemical pActivity 8.37)
PD091585: HTR1A (biochemical pActivity 8.02)
PD092816: HTR1A (biochemical pActivity 8.03; cellular pActivity 8.11)
PD241998: HTR1A (biochemical pActivity 8.04)
PD086163: HTR1A (biochemical pActivity 8.05; cellular pActivity 7.02); HTR1D (biochemical pActivity 9.15; cellular pActivity 8.55)
PD241363: HTR1A (biochemical pActivity 8.06); HTR2A (biochemical pActivity 6.7)
PD218642: HTR1A (biochemical pActivity 8.0; cellular pActivity 8.0)
penbutolol: HTR1A (biochemical pActivity 8.1)
PD217428: HTR1A (biochemical pActivity 8.1); HTR7 (biochemical pActivity 6.71)
PD091565: HTR1A (biochemical pActivity 8.13)
PD090641: HTR1A (biochemical pActivity 8.13; cellular pActivity 6.85)
PD091040: HTR1A (biochemical pActivity 8.17)
PD092826: HTR1A (biochemical pActivity 8.17; cellular pActivity 7.95)
PD218603: HTR1A (biochemical pActivity 8.21)
PD090637: HTR1A (biochemical pActivity 8.28)
PD178804: HTR1A (biochemical pActivity 8.35); SLC6A2 (cellular pActivity 6.13)
PD090011: HTR1A (biochemical pActivity 8.37); HTR2A (biochemical pActivity 7.82)
PD129882: HTR1A (biochemical pActivity 8.43)
LY 206130: HTR1A (biochemical pActivity 8.45; cellular pActivity 8.01)
PD218220: HTR1A (biochemical pActivity 8.48); DRD2 (biochemical pActivity 8.49)
FLESINOXAN: HTR1A (biochemical pActivity 8.52; cellular pActivity 8.54)
PD075950: HTR1A (biochemical pActivity 8.57)
PD033614: HTR1A (biochemical pActivity 8.64)
U 93385: HTR1A (biochemical pActivity 8.72; cellular pActivity 8.14)
PD241691: HTR1A (biochemical pActivity 8.74); DRD2 (biochemical pActivity 7.77)
Aryl piperazine derivative 16: HTR1A (biochemical pActivity 8.77); SLC6A4 (biochemical pActivity 9.03)
PD133189: HTR1A (biochemical pActivity 8.81; cellular pActivity 6.86)
PD091607: HTR1A (biochemical pActivity 8.89)
ACETRYPTINE: HTR1A (biochemical pActivity 8.89); HTR1B (biochemical pActivity 8.13); HTR1D (biochemical pActivity 8.01)
PD090172: HTR1A (biochemical pActivity 8.8; cellular pActivity 8.8); HTR1D (cellular pActivity 9.96); HTR1B (cellular pActivity 9.26)
PD091577: HTR1A (biochemical pActivity 9.0)
PD091599: HTR1A (biochemical pActivity 9.0)
